# AUGUGCC

Organism: Sus scrofa
Source: miEAA, miRBase Seed family mature

microRNAs (1):
- ssc-miR-455-5p
